Organism: Danio rerio
Source: ZFIN single-gene phenotypes, by affected structure or process
Aspect: zebrafish anatomy

Genes whose perturbation gives this phenotype (1):
- pdgfrb (platelet-derived growth factor receptor, beta polypeptide): (lacks all parts of type mural cell) pdgfrb<sa16389/sa16389>; ncv1Tg; ncv22Tg ZDB-PUB-210728-39; (coronary vasculature development decreased process quality) pdgfrb<sa16389/sa16389>; ncv1Tg; ncv22Tg ZDB-PUB-210728-39; (absent) pdgfrb<sa16389/sa16389>; ncv1Tg; ncv22Tg ZDB-PUB-210728-39; 2 more

Phenotype: coronary capillary
Capillaries that innervate the subtrabecular layer of the heart.
Identifier: ZFA:0005813
Parent terms: is a anatomical entity; is a capillary; part of heart vasculature
